U6 snRNP (GO:0005688)
Saccharomyces cerevisiae, YeastEnrichr library GO Cellular Component 2018

Set type: genes annotated to a Gene Ontology cellular component

Genes (9):
LSM8 LSM3 LSM4 MAK31 LSM7 LSM5 PRP24 LSM6 LSM2
